prostate carcinoma in situ
Mus musculus, Rat Genome Database disease ontology annotations

An in situ carcinoma that is located in the prostate.

Identifier: DOID:8634
Synonyms: carcinoma in situ of prostate; Intraepithelial Prostatic Neoplasias; Prostatic Intraepithelial Neoplasia; Prostatic Intraepithelial Neoplasm; Prostatic Intraepithelial Neoplasms
Parent terms: is a prostate carcinoma; is a in situ carcinoma
Evidence codes: EXP inferred from experiment; IAGP association of genotype and phenotype; IDA direct assay; IEP expression pattern; IMP mutant phenotype; ISO sequence orthology

Genes annotated directly (51):
- Amacr (alpha-methylacyl-CoA racemase): disease progression, ISO PMID:18343427
- Ang (angiogenin, ribonuclease, RNase A family, 5): IMP PMID:19276260
- Apex1 (apurinic/apyrimidinic endonuclease 1): ISO PMID:11309329
- Ar (androgen receptor): ISO from CTD PMID:20601956
- Areg (amphiregulin): ISO PMID:14716741
- Atm (ataxia telangiectasia mutated): ISO PMID:16997395
- Aurka (aurora kinase A): ISO PMID:15754349; ISO PMID:16707419
- Aurkb (aurora kinase B): ISO PMID:16707419
- Btg2 (BTG anti-proliferation factor 2): ISO PMID:11470758
- Carm1 (coactivator-associated arginine methyltransferase 1): ISO PMID:15221992
- Ccnd1 (cyclin D1): IEP PMID:14968434
- Ccne1 (cyclin E1): IEP PMID:14968434
- Cdh1 (cadherin 1): ISO from CTD PMID:22581815
- Cdkn1b (cyclin dependent kinase inhibitor 1B): ISO PMID:18691549; ISO from CTD PMID:20932324
- Creb3l4 (cAMP responsive element binding protein 3-like 4): severity, ISO PMID:17270658
- Csf1r (colony stimulating factor 1 receptor): ISO PMID:12381783
- Cyp19a1 (cytochrome P450, family 19, subfamily a, polypeptide 1): ISO PMID:19700748
- Dnmt1 (DNA methyltransferase 1): ISO from CTD PMID:22581815
- Esr1 (estrogen receptor 1 (alpha)): ISO from CTD PMID:16220300; ISO PMID:22025007
- Esr2 (estrogen receptor 2 (beta)): ISO from CTD PMID:16220300 | treatment, ISO PMID:22025007
- Fgf6 (fibroblast growth factor 6): ISO PMID:2289066
- Fgf8 (fibroblast growth factor 8): ISO PMID:12208767
- Fgfr1 (fibroblast growth factor receptor 1): IDA PMID:18068632
- Fgfr2 (fibroblast growth factor receptor 2): IMP PMID:14695195
- Flt1 (FMS-like tyrosine kinase 1): ISO PMID:10893635
- Fzd4 (frizzled class receptor 4): ISO PMID:18068632
- Gstp1 (glutathione S-transferase, pi 1): ISO from CTD PMID:22581815; ISO PMID:24312188
- Hdac1 (histone deacetylase 1): ISO PMID:15042618
- Igf1 (insulin-like growth factor 1): ISO PMID:19171036
- Kras (Kras proto-oncogene, GTPase): IAGP PMID:19117991
- Lef1 (lymphoid enhancer binding factor 1): ISO PMID:27067790
- Lrp1 (low density lipoprotein receptor-related protein 1): ISO PMID:14623925
- Map2k4 (mitogen-activated protein kinase kinase 4): disease progression, ISO PMID:17577251
- Map2k6 (mitogen-activated protein kinase kinase 6): disease progression, ISO PMID:17577251
- Map2k7 (mitogen-activated protein kinase kinase 7): disease progression, ISO PMID:17577251
- Mt2 (metallothionein 2): ISO from CTD PMID:16574721
- Myc (Myc proto-oncogene, bHLH transcription factor): IMP PMID:10861747
- Phb1 (prohibitin 1): ISO PMID:18384941
- Pim1 (Pim1, proto-oncogene, serine/threonine kinase): ISO from CTD PMID:23565217
- Prss8 (serine protease 8 (prostasin)): disease progression, ISO PMID:12518323
- Pten (phosphatase and tensin homolog): IAGP PMID:18268330; ISO from CTD PMID:19081794
- Ptgs2 (prostaglandin-endoperoxide synthase 2): ISO PMID:18468781
- Rela (Rela proto-oncogene, NFKB subunit): IMP PMID:15570007; ISO PMID:16278667
- Rxra (retinoid X receptor alpha): ISO PMID:15318950
- Slc30a4 (solute carrier family 30 (zinc transporter), member 4): ISO PMID:12955079
- Smad4 (SMAD family member 4): ISO PMID:15017584
- St14 (suppression of tumorigenicity 14 (colon carcinoma)): ISO PMID:18813126
- Stk11 (serine/threonine kinase 11): IAGP PMID:18381428
- Timp4 (tissue inhibitor of metalloproteinase 4): ISO PMID:16940965
- Top2b (topoisomerase (DNA) II beta): ISO from CTD PMID:20601956
- Trp63 (transformation related protein 63): EXP from CTD PMID:22581815; IEP PMID:17982114; ISO PMID:17189982
